GO term: peptidyl-proline dioxygenase activity
Species: Danio rerio
Database: Gene Ontology annotations
Description: Catalysis of the reaction: peptidyl L-proline + 2-oxoglutarate + O2 = peptidyl hydroxy-L-proline + succinate + CO2.
Identifier: GO:0031543
Parent terms: is a 2-oxoglutarate-dependent dioxygenase activity; is a catalytic activity, acting on a protein
Child terms with annotated genes: procollagen-proline dioxygenase activity (8); peptidyl-proline 3-dioxygenase activity (3); peptidyl-proline 4-dioxygenase activity (10)
Aspect: molecular function
Evidence codes: IBA biological aspect of ancestor

Genes annotated directly (1):
- ogfod1 (2-oxoglutarate and iron-dependent oxygenase domain containing 1): enables, IBA

Further genes annotated to more specific terms (13):
- p4ha1a (prolyl 4-hydroxylase, alpha polypeptide I a)
- p4htmb (prolyl 4-hydroxylase, transmembrane b)
- p4ha3 (prolyl 4-hydroxylase, alpha polypeptide III)
- egln3 (egl-9 family hypoxia inducible factor 3)
- egln2 (egl-9 family hypoxia inducible factor 2)
- p4ha1b (prolyl 4-hydroxylase, alpha polypeptide I b)
- zgc:152670 (zgc:152670)
- egln1a (egl-9 family hypoxia inducible factor 1a)
- p3h3 (prolyl 3-hydroxylase 3)
- p3h2 (prolyl 3-hydroxylase 2)
- p3h1 (prolyl 3-hydroxylase 1)
- p4ha2 (procollagen-proline, 2-oxoglutarate 4-dioxygenase (proline 4-hydroxylase), alpha polypeptide 2)
- egln1b (egl-9 family hypoxia inducible factor 1b)
